# methyltransferase regulator activity

Organism: Bos taurus
Source: Gene Ontology annotations
Aspect: molecular function
Evidence codes: IEA electronic annotation

Binds to and modulates the activity of a methyltransferase.

Genes annotated directly (2):
- ASPSCR1 (ASPSCR1 tether for SLC2A4, UBX domain containing): enables, IEA
- PRDM14 (PR/SET domain 14): enables, IEA

Further genes annotated to more specific terms (1):
- TRMT112 (tRNA methyltransferase activator subunit 11-2)

Identifier: GO:0141107
Parent terms: is a enzyme regulator activity
Child terms with annotated genes: tRNA methyltransferase activator activity (1)
